# LLC_269, allen brain

Organism: Homo sapiens
Source: Human Reference Atlas ASCT+B tables
Organ: allen brain
References: Siletti, Kimberly et al. 2022. "Transcriptomic diversity of cell types across the adult human brain." bioRxiv. https://doi.org/10.1101/2022.10.12.511898; https://doi.org/10.1101/2022.10.12.511898

Gene markers (3):
IFI44, CHST9, ISM1

Located in: gray matter of forebrain
